ZNF280C (zinc finger protein 280C)
Homo sapiens, ChEA3 tissue library, breast

Content: genes co-expressed with the factor in samples of this tissue

Co-expressed genes (300):
PHF6 NANP PPAT NUP160 ATP11C SRFBP1 STIL ZZZ3 HAUS6 ZBTB33 LIN54 CCDC138 MPHOSPH9 ZMYM1 NKRF RNGTT XPO4 RAD54B FBXO5 MSH6 ZBTB24 FANCM ZNF184 ZNF286A NCBP1
UTP14A PUS7 G2E3 CENPI CDC7 ERCC6L2 GINS1 NAA25 VMA21 TAF1B RLIM NUP58 SOCS4 MMGT1 SNX5 BLM CBLL1 FUBP1 WDHD1 MTERF1 ESCO2 SCML2 CPSF3 THUMPD3 TADA1
POLQ CKAP2 DNA2 HBS1L POLR3F NUP54 PRIM2 MASTL KNL1 WDCP PLK4 TEX10 STAG1 ZNF507 PAPOLA TOPBP1 TBC1D31 TRMT11 NUP153 TAF2 BRCA2 DEPDC1B SENP1 RINT1 SUV39H2
ARMCX5 CHML ANAPC1 LRRC58 VTA1 RBL1 KLHL15 SIX4 GAS2L3 NUP205 RAD18 HSPA14 TTK HASPIN DBF4 NUP35 OTUD6B USP37 GRPEL2 XPO1 ZNF510 STARD7 MSH2 C4orf46 ORC5
SUPT16H ERCC6L LRRC40 WRN ARL5B TAF4B SGO1 CEP97 CKAP5 MAK16 SPAST CDC23 POLR3C NCAPG2 SP4 MTMR7 SRBD1 MAP3K2 FANCB UTP15 ZNF484 MTX3 CHM RMI1 KLHL11
XRN2 ZC3H14 NUP155 TMED8 CTDSPL2 KLHL23 RBM12 KIF15 NLN CPSF2 STYX CEP192 C3orf38 ORC3 OTULIN GMPS PRIM1 E2F8 GTF2H2C_2 ATAD2B ICE1 G3BP1 RC3H2 KIF14 SCAF8
PRKDC MOSPD1 ZNF14 CREB1 ASTE1 SEH1L XPO5 PARPBP GTF2E1 HNRNPA1P16 ZNF624 RBM12B NRAS VBP1 ENOX2 ZKSCAN2 ANKRD18EP KIF23 ACBD5 VRK1 ZNF845 ZYG11A MIB1 CDC73 DCAF13
EXO1 MTBP DDX18 ZFP69B NEIL3 HAT1 NUP50 WDR3 ZRANB3 ARHGAP11A NUP107 ERI1 CENPK SIRT1 MOB1A RFWD3 MANEA POLA1 PCGF6 ABHD17B ASF1A CHCHD3 NOL10 POLD3 KIF11
AUNIP DEPDC1 CDCA2 CCP110 RP11-15H20.8 ZUP1 WDR36 WDR43 NOC3L TMEM184C AGO2 TRMT5 TMLHE SMU1 POLR3B SMARCA5 LIN7C LATS1 C2orf69 LRPPRC ZBTB35 RBM27 CNOT1 AP4E1 DHX9
GTF2A1 IDE RP11-717K11.2 DPY19L4 NUDCD1 PDS5A USP1 TICRR CUL2 ELK4 CCNJ GTF3C4 CNOT4 WAPL ZFR R3HDM1 CEP78 DDI2 TTF2 MTFR2 CDK8 ZFP1 OTUD4 SASS6 GEN1
ZBTB6 FIGNL1 BUB1 CCDC59 GNAI3 HACL1 RARS2 ORC1 SGO2 ERBIN CLOCK HELLS EIF3E MTPAP NCAPH STX17 HLTF MIER3 SP3 TIMCC TRMT10A EIF2S1 OSBPL11 PPP4R2 CDC40
CDC25C MIS12 ALMS1 BUB1B NIF3L1 TNPO1 PABPC4L FOXN2 SLC25A5 SIKE1 DDX6 LSM11 TASP1 LMBR1 CPAP PDIK1L POC5 GPRASP3 WDR47 ABCE1 C5orf34 ATF2 ANKIB1 WDR76 MED13
